Thermococcus kodakarensis KOD1: curated Gene Ontology annotations
Source: UniProt-GOA
Evidence codes: EXP inferred from experiment; IDA direct assay; IMP mutant phenotype; IPI physical interaction; ISS sequence or structural similarity

AMP catabolic process (biological process, GO:0006196)
- deoA (AMP phosphorylase): involved in, IDA PMID:17303759; involved in, IDA PMID:23065974

DNA-templated transcription termination (biological process, GO:0006353)
- fttA (Transcription termination factor FttA): involved in, IDA PMID:32094586

L-threonine metabolic process (biological process, GO:0006566)
- tdh (L-threonine 3-dehydrogenase): involved in, IDA PMID:19307254

alpha-glucan biosynthetic process (biological process, GO:0030979)
- TK1436 (1,4-alpha-glucan branching enzyme TK1436): involved in, IDA PMID:16885460

coenzyme A biosynthetic process (biological process, GO:0015937)
- mfnA (L-aspartate decarboxylase): involved in, IMP PMID:24415726

glycerol metabolic process (biological process, GO:0006071)
- glpK (Glycerol kinase): involved in, ISS

polyamine biosynthetic process (biological process, GO:0006596)
- speE (Polyamine aminopropyltransferase): involved in, IDA PMID:20675472
- bpsA (N(4)-bis(aminopropyl)spermidine synthase): involved in, IDA PMID:24610711

protein homotetramerization (biological process, GO:0051289)
- tdh: involved in, IDA PMID:19307254

proteolysis (biological process, GO:0006508)
- TK1689 (Subtilisin-like serine protease): involved in, IDA PMID:20100702; involved in, IDA PMID:20595040

rRNA acetylation (biological process, GO:1990882)
- tmcA (tRNA(Met) cytidine acetyltransferase TmcA): involved in, IMP PMID:32555463

spermidine biosynthetic process (biological process, GO:0008295)
- TK0882 (N(1)-aminopropylagmatine ureohydrolase): involved in, IMP PMID:20675472
- speE: involved in, IDA PMID:20675472

tRNA acetylation (biological process, GO:0051391)
- tmcA: involved in, IMP PMID:32555463

tRNA processing (biological process, GO:0008033)
- TK0422 (tRNA (guanine(9)-/adenine(9)-N1)-methyltransferase): involved in, IDA PMID:20525789

NADH dehydrogenase complex (cellular component, GO:0030964)
- TK0116 (Sarcosine oxidase, alpha subunit): part of, IDA PMID:22083128
- TK0117 (FAD dependent oxidoreductase domain-containing protein): part of, IDA PMID:22083128

chromosome (cellular component, GO:0005694)
- rpo6 (DNA-directed RNA polymerase subunit Rpo6): located in, EXP PMID:21148291
- rpo10 (DNA-directed RNA polymerase subunit Rpo10): located in, EXP PMID:21148291
- tfs (Transcription factor S): located in, EXP PMID:30592095
- spt5 (Transcription elongation factor Spt5): located in, EXP PMID:30592095
- albA (DNA/RNA-binding protein Alba): located in, EXP PMID:21148291
- trmBL2 (DNA-binding HTH-type transcriptional repressor TrmBL2): located in, EXP PMID:21148291
- htkB (Archaeal histone HTkB): located in, EXP PMID:21148291
- rpo12 (DNA-directed RNA polymerase subunit Rpo12): located in, EXP PMID:21148291
- spt4 (Transcription elongation factor Spt4): located in, EXP PMID:30592095
- rpo1C (DNA-directed RNA polymerase subunit Rpo1C): located in, EXP PMID:21148291
- htkA (Archaeal histone HTkA): located in, EXP PMID:21148291
- fba (Fructose-bisphosphate aldolase class 1): located in, EXP PMID:21148291
- gdhA (Glutamate dehydrogenase): located in, EXP PMID:21148291

cytoplasm (cellular component, GO:0005737)
- TK1284 (Deglycase TK1284): located in, ISS
- dac (Diacetylchitobiose deacetylase): located in, EXP PMID:15136574
- ogt (Methylated-DNA--protein-cysteine methyltransferase): located in, EXP PMID:9613574
- glmA (Exo-beta-D-glucosaminidase): located in, EXP PMID:12923090
- speE: located in, EXP PMID:20675472
- bpsA: located in, EXP PMID:24610711
- udp (Uridine phosphorylase): located in, ISS

oxidoreductase complex (cellular component, GO:1990204)
- TK0117: part of, IDA PMID:22083128

proteasome core complex, alpha-subunit complex (cellular component, GO:0019773)
- psmA (Proteasome subunit alpha): part of, ISS

sarcosine oxidase complex (cellular component, GO:0032921)
- TK0117: part of, IDA PMID:22083128

1,4-alpha-glucan branching enzyme activity (molecular function, GO:0003844)
- TK1436: enables, IDA PMID:16885460

18S rRNA cytidine N-acetyltransferase activity (molecular function, GO:1990883)
- tmcA: enables, IMP PMID:32555463

2-acetamido-4-O-(2-amino-2-deoxy-beta-D-glucopyranosyl)-2-deoxy-D-glucose exo-beta-D-glucosaminidase activity (molecular function, GO:0102277)
- glmA: enables, EXP PMID:28130448; enables, EXP PMID:15136574

2-dehydropantoate 2-reductase activity (molecular function, GO:0008677)
- TK1968 (2-dehydropantoate 2-reductase): enables, IDA PMID:23941541

3-methyl-2-oxobutanoate hydroxymethyltransferase activity (molecular function, GO:0003864)
- panB (3-methyl-2-oxobutanoate hydroxymethyltransferase): enables, EXP PMID:23941541

4-alpha-glucanotransferase activity (molecular function, GO:0004134)
- TK1436: NOT enables, IDA PMID:16885460

ADP-specific glucokinase activity (molecular function, GO:0043843)
- glkA (ADP-dependent glucose/glucosamine kinase): enables, EXP PMID:29146530

AMP binding (molecular function, GO:0016208)
- deoA: enables, IDA PMID:23659790; enables, IDA PMID:23065974

DNA polymerase activity (molecular function, GO:0034061)
- pol (DNA polymerase): enables, EXP PMID:9361436

L-lysine:2-oxoglutarate 6-transaminase activity (molecular function, GO:0045484)
- TK2101 (Ornithine aminotransferase): enables, EXP PMID:29352105

L-threonine 3-dehydrogenase activity (molecular function, GO:0008743)
- tdh: enables, IDA PMID:19307254

NAD+ binding (molecular function, GO:0070403)
- tdh: enables, IDA PMID:19307254

NADH dehydrogenase activity (molecular function, GO:0003954)
- TK0116: enables, IDA PMID:22083128
- TK0117: contributes to, IDA (part of NADH dehydrogenase complex) PMID:22083128

RNA binding (molecular function, GO:0003723)
- fttA: enables, IDA PMID:32094586

RNA endonuclease activity (molecular function, GO:0004521)
- fttA: enables, IDA PMID:32094586

RNA ligase (GTP) activity (molecular function, GO:0170057)
- rtcB (tRNA-splicing ligase RtcB): enables, ISS

agmatinase activity (molecular function, GO:0008783)
- TK0882: enables, IMP PMID:20675472

agmatine aminopropyltransferase activity (molecular function, GO:0043919)
- speE: enables, IDA PMID:20675472

aldehyde ferredoxin oxidoreductase activity (molecular function, GO:0033726)
- aor (Tungsten-containing aldehyde ferredoxin oxidoreductase): enables, ISS

alpha-amylase activity (molecular function, GO:0004556)
- TK1436: NOT enables, IDA PMID:16885460

alpha-galactosidase activity (molecular function, GO:0004557)
- TK1436: NOT enables, IDA PMID:16885460

amino acid binding (molecular function, GO:0016597)
- tdh: enables, IDA PMID:19307254

asparaginase activity (molecular function, GO:0004067)
- TK1656 (L-asparaginase): enables, EXP PMID:24442710; enables, EXP PMID:23648103
- TK2246 (Plant-type L-asparaginase): enables, EXP PMID:35607391; enables, EXP PMID:31923515

aspartate 1-decarboxylase activity (molecular function, GO:0004068)
- mfnA: enables, IDA PMID:24415726

cadaverine aminopropyltransferase activity (molecular function, GO:0043918)
- speE: enables, IDA PMID:20675472

calcium ion binding (molecular function, GO:0005509)
- TK1689: enables, IDA PMID:20595040

cytidine kinase activity (molecular function, GO:0043771)
- TK1843 (Cytidine kinase): enables, EXP PMID:25822915

deoxyribose-phosphate aldolase activity (molecular function, GO:0004139)
- deoC (Deoxyribose-phosphate aldolase): enables, EXP PMID:15205420

diacetylchitobiose deacetylase activity (molecular function, GO:0052773)
- dac: enables, EXP PMID:15136574

fructose 1,6-bisphosphate 1-phosphatase activity (molecular function, GO:0042132)
- fbp (Fructose-1,6-bisphosphate aldolase/phosphatase): enables, EXP PMID:20348906; enables, EXP PMID:12065581
- suhB (Fructose-1,6-bisphosphatase/inositol-1-monophosphatase): enables, EXP PMID:15317785

fructose-bisphosphate aldolase activity (molecular function, GO:0004332)
- fbp: enables, EXP PMID:20348906

glucosamine-6-phosphate deaminase activity (molecular function, GO:0004342)
- glmD (Glucosamine-6-phosphate deaminase): enables, EXP PMID:16199574

glutamine synthetase activity (molecular function, GO:0004356)
- glnA (Glutamine synthetase): enables, EXP PMID:9172372

glycerol kinase activity (molecular function, GO:0004370)
- glpK: enables, ISS

glycine-tRNA ligase activity (molecular function, GO:0004820)
- glyS (Glycine--tRNA ligase): enables, ISS

guanosine phosphorylase activity (molecular function, GO:0047975)
- TK1482 (Probable 6-oxopurine nucleoside phosphorylase): enables, ISS

hydrolase activity, acting on carbon-nitrogen (but not peptide) bonds, in linear amidines (molecular function, GO:0016813)
- TK0882: enables, IMP PMID:20675472

identical protein binding (molecular function, GO:0042802)
- pcn1 (DNA polymerase sliding clamp 1): enables, IPI with UniProtKB:Q5JF32 PMID:21270332
- TK1675 (Tk-subtilisin): enables, IPI with UniProtKB:P58502 PMID:22483987
- pcn2 (DNA polymerase sliding clamp 2): enables, IPI with UniProtKB:Q5JFD3 PMID:21270332
- TK0117: enables, IPI with UniProtKB:Q5JFG7 PMID:22083128

inositol monophosphate phosphatase activity (molecular function, GO:0052834)
- suhB: enables, EXP PMID:15317785

mRNA cytidine N-acetyltransferase activity (molecular function, GO:0106162)
- tmcA: enables, IMP PMID:32555463

methionine racemase activity (molecular function, GO:0018111)
- TK1211 (Leucine/methionine racemase): enables, EXP PMID:33468590

methylated-DNA-[protein]-cysteine S-methyltransferase activity (molecular function, GO:0003908)
- ogt: enables, EXP PMID:9613574

nucleotidyltransferase activity (molecular function, GO:0016779)
- TK2279 (Bifunctional IPC transferase and DIPP synthase): enables, IDA PMID:17526717

pentosyltransferase activity (molecular function, GO:0016763)
- deoA: enables, IDA PMID:17303759; enables, IDA PMID:23065974

peptidase activity (molecular function, GO:0008233)
- TK1689: enables, IDA PMID:20595040

phosphate ion binding (molecular function, GO:0042301)
- deoA: enables, IDA PMID:23065974

phosphoenolpyruvate carboxykinase (GTP) activity (molecular function, GO:0004613)
- pckG (Phosphoenolpyruvate carboxykinase [GTP]): enables, EXP PMID:15231795

phosphoglucomutase activity (molecular function, GO:0004614)
- TK1108 (Phosphoglucomutase/phosphomannomutase): enables, EXP PMID:15342576

phosphoglycerol geranylgeranyltransferase activity (molecular function, GO:0047294)
- TK1026 (Geranylgeranylglyceryl phosphate synthase): enables, EXP PMID:24684232

phosphomannomutase activity (molecular function, GO:0004615)
- TK1108: enables, EXP PMID:15342576

phosphopentomutase activity (molecular function, GO:0008973)
- TK1777 (Phosphopentomutase): enables, EXP PMID:15205420

phosphotransferase activity, for other substituted phosphate groups (molecular function, GO:0016780)
- TK2279: enables, IDA PMID:17526717

proline dehydrogenase activity (molecular function, GO:0004657)
- TK0117: enables, IDA PMID:22083128

protein binding (molecular function, GO:0005515)
- TK2001 (Hydrogenase expression/formation protein HypC): enables, IPI with UniProtKB:Q5JII1 PMID:23123111
- TK1993 (Hydrogenase expression/formation protein HypE): enables, IPI with UniProtKB:Q5JII1 PMID:23123111
- TK2000 (Hydrogenase expression/formation protein hypD): enables, IPI with UniProtKB:Q5JII0 PMID:23123111; enables, IPI with UniProtKB:Q5JII7 PMID:23123111

protein deglycase activity (molecular function, GO:0036524)
- TK1284: enables, ISS

protein dimerization activity (molecular function, GO:0046983)
- glyS: enables, ISS

protein homodimerization activity (molecular function, GO:0042803)
- TK0116: enables, IDA PMID:22083128

pullulanase activity (molecular function, GO:0051060)
- TK1436: NOT enables, IDA PMID:16885460

pyridoxal phosphate binding (molecular function, GO:0030170)
- mfnA: enables, IDA PMID:24415726

ribonucleoside triphosphate phosphatase activity (molecular function, GO:0017111)
- TK1747 (Probable inosine/xanthosine triphosphatase): enables, ISS

ribulose-bisphosphate carboxylase activity (molecular function, GO:0016984)
- rbcL (Ribulose bisphosphate carboxylase): enables, EXP PMID:9988755

sarcosine oxidase activity (molecular function, GO:0008115)
- TK0117: enables, IDA PMID:22083128

serine-type endopeptidase activity (molecular function, GO:0004252)
- TK1689: enables, IDA PMID:20100702

spermidine synthase activity (molecular function, GO:0004766)
- speE: enables, EXP PMID:20675472

tRNA (adenine(9)-N1)-methyltransferase activity (molecular function, GO:0160106)
- TK0422: enables, IDA PMID:20525789

tRNA (guanosine(9)-N1)-methyltransferase activity (molecular function, GO:0052905)
- TK0422: enables, IDA PMID:20525789

tRNA cytidine N4-acetyltransferase activity (molecular function, GO:0051392)
- tmcA: enables, IMP PMID:32555463

transferase activity, transferring alkyl or aryl (other than methyl) groups (molecular function, GO:0016765)
- bpsA: enables, IDA PMID:24610711

zinc ion binding (molecular function, GO:0008270)
- tdh: enables, IDA PMID:19307254
